Relations of Homo sapiens TAL2 in curated interaction databases, through Pathway Commons

TAL2 interacts with CBFA2T2 (IntAct/BioGRID) [PMID 20211142]; LMO1 (BioGRID/HPRD) [PMID 7957052]; LMO2 (IntAct/BioGRID/HPRD) [PMID 7957052, 20211142]; MAPK3 (HPRD) [PMID 8152805]; PCBD2 (IntAct/BioGRID) [PMID 20211142]; RUNX1T1 (IntAct/BioGRID) [PMID 20211142]; SCCPDH (BioGRID) [PMID 33961781]; TAL1 (IntAct/BioGRID) [PMID 35140242]; TCF12 (IntAct/BioGRID) [PMID 20211142, 33961781]; TCF3 (BioGRID/HPRD) [PMID 8152805, 33961781]; TCF4 (IntAct/BioGRID) [PMID 9242638, 25416956, 33961781].